Gene set: GOBP_TRIGLYCERIDE_CATABOLIC_PROCESS
Species: Mus musculus
Database: MSigDB 2026.2.Mm, GO biological process
Description: triglyceride catabolic process
Exact source: GO:0019433

Members (36):
- Abhd5 (abhydrolase domain containing 5)
- Apoa4 (apolipoprotein A-IV)
- Apoa5 (apolipoprotein A-V)
- Apob (apolipoprotein B)
- Apoc1 (apolipoprotein C-I)
- Apoc2 (apolipoprotein C2)
- Apoc3 (apolipoprotein C-III)
- Apoh (apolipoprotein H)
- Cps1 (carbamoyl-phosphate synthetase 1)
- Daglb (diacylglycerol lipase, beta)
- Ddhd2 (DDHD domain containing 2)
- Fabp4 (fatty acid binding protein 4, adipocyte)
- Fgf21 (fibroblast growth factor 21)
- Gpihbp1 (GPI-anchored HDL-binding protein 1)
- Gpld1 (glycosylphosphatidylinositol specific phospholipase D1)
- Ldlr (low density lipoprotein receptor)
- Lipc (lipase C, hepatic type)
- Lipe (lipase E, hormone sensitive type)
- Lipg (lipase G, endothelial type)
- Lpl (lipoprotein lipase)
- Mgll (monoglyceride lipase)
- Pak4 (p21 (RAC1) activated kinase 4)
- Pik3cg (phosphatidylinositol-4,5-bisphosphate 3-kinase catalytic subunit gamma)
- Plb1 (phospholipase B1)
- Plin1 (perilipin 1)
- Plin5 (perilipin 5)
- Pnlip (pancreatic lipase)
- Pnliprp1 (pancreatic lipase related protein 1)
- Pnliprp2 (pancreatic lipase-related protein 2)
- Pnpla1 (patatin-like phospholipase domain containing 1)
- Pnpla2 (patatin-like phospholipase domain containing 2)
- Pnpla3 (patatin-like phospholipase domain containing 3)
- Pnpla5 (patatin-like phospholipase domain containing 5)
- Ppp1ca (protein phosphatase 1 catalytic subunit alpha)
- Prkaca (protein kinase, cAMP dependent, catalytic, alpha)
- Sorl1 (sortilin-related receptor, LDLR class A repeats-containing)
